# NR3C2 (nuclear receptor subfamily 3 group C member 2)

Organism: Homo sapiens
Source: ChEA3 tissue library, retina
Content: genes co-expressed with the factor in samples of this tissue

Co-expressed genes (300):
MEGF9, EGF, ATXN1, FAM149A, PDZD8, PPP3CC, SAMD8, CBX7, SMARCA2, CPEB4, CRY2, EFR3A, VPS37A, AGPAT3, SPRYD3, SIK2, GPR137B, PPP1R3F, ZDHHC2, RGS9, BCL2L13, FBXO36, PPM1H, SLC46A3, ARMC9,
TSPYL1, ADIPOR1, KCNH5, GRK7, MTCL1, BHLHE41, SPHKAP, FMN1, MEF2C, USH2A, NTRK2, ABCD2, ENPP5, IGIP, NDNF, RGS9BP, DGKE, PRPH2, SLC25A4, RABGEF1, HLF, HTRA1, CDS1, ABCG1, CNKSR2,
SLC6A6, ALDOC, HPCAL4, NKIRAS1, OSBP2, CACNB2, GUCA1A, RP1L1, TADA2B, HECTD1, PDE6A, RAB18, LRRC23, MBNL2, IFT70A, GABARAPL1, OXR1, MXRA7, PELI3, NXPH3, ADD1, ARSG, SLC24A1, GABRG1, GUCY2D,
DRD1, GNB5, LMTK2, IMPG1, TULP4, ANO2, RIMS2, SLC12A5, LRIT1, ROM1, RS1, CNGA1, TOB1, PANK4, CCDC87, DISC1, ARR3, PCDH15, FSCN2, GNAT1, CPEB3, PDE6B, NSF, VWA8, WDR37,
TLCD5, IDH3A, SLC15A4, ELOVL4, HERC3, TECPR2, RASSF2, GABRA1, INPP5A, AMIGO1, BBS7, VOPP1, GUCA1B, GLUL, DYNC1I1, ST3GAL5, USH1C, AC073464.4, B4GAT1, KCNV2, SH3TC2, FAM169A, NAAA, FAM174A, ZC3H6,
IQGAP2, HOOK1, ZNF782, SERPINI1, GAD1, GRK1, VAT1L, KIAA0513, C6orf120, AQP4, PHLPP2, PLEKHB2, KCNJ14, DMD, TEF, PINK1, TIGD4, SETD3, JDP2, BBS12, CA2, MCUR1, TTC39C, NEURL1, PNMA8B,
LRTM1, SLC23A2, PACSIN1, SORL1, WIF1, FABP12, MID2, SOWAHA, OPN1LW, RRH, SLC25A25, CABP4, DDC, PDE6G, CAMK2D, HK1, CDKL2, STPG2, LRIT2, SCG2, TRDN, ZNF483, LHFPL3, LRRC39, ZPBP,
LGALSL, SYNDIG1L, MOAP1, SCAMP5, SNTB2, FBXO34, DNAH7, ANKRD42, GLB1L2, HIPK3, HS6ST1, RP11-582E3.4, CAMK1D, JAK2, PLEKHB1, TMEM215, IDE, FRMPD4, RHO, ABCA4, MTUS1, SLC34A1, SYDE2, TULP1, SYNGR1,
PDZPH1P, KCNB1, CLCN4, USP2, NEBL, LNP1, FRMPD2, KCNAB1, ALPL, AGT, SPEF1, LIX1, MNDA, PEX14, CIPC, GLS2, SLC60A1, LRRC37A15P, SLC16A14P1, HCN1, LRRC24, DSCAML1, RNF6, OPN1MW3, SELENOK,
TOM1L2, FRMPD1, DUSP10, CLUL1, DNAI7, TMCC2, DNAJC6, SLC4A10, KCNA5, SYNM, GUCA1C, COQ10B, GRM1, UFSP2, NPTN, FBXL17, FYCO1, NRL, ARL13B, GSKIP, WLS, RP5-1187M17.10, G6PC2, LMOD1, TMEM25,
CEP112, STK35, TMEM237, TMED4, ULK4, RLBP1, PTP4A3, GRTP1, SV2B, NRIP3, GPR152, CLSTN1, BHLHE23, NXNL1, UNC13C, DBP, DTNBP1, KLHL8, SYNPR, FGF12, ATP8A2, RP4-791K14.2, ARHGAP5, REEP6, NKAPL,
AIPL1, SHROOM2, GPR160, FBXW4, GPR158, BBS9, CARTPT, WDTC1, CNN2P8, WDR20, TPRG1L, ZFYVE28, RDH12, LIFR, THSD1, ADRB1, ARL6IP5, PURA, SAG, UBL3, APLP2, LPGAT1, MAK, PLA2G4C, USP32
